Organism: Mus musculus
Source: Mouse Genome Informatics, Mammalian Phenotype annotations of single-gene genotypes

Genes whose perturbation gives this phenotype (5):
- Stx11 (syntaxin 11): Stx11<tm1.2Ics>/Stx11<tm1.2Ics> PMID:23160464
- Stat1 (signal transducer and activator of transcription 1): Stat1<m2Btlr>/Stat1<m2Btlr>
- Rab27a (RAB27A, member RAS oncogene family): Rab27a<ash>/Rab27a<ash> PMID:23160464
- Prf1 (perforin 1 (pore forming protein)): Prf1<tm1Sdz>/Prf1<tm1Sdz> PMID:23160464
- Gfi1 (growth factor independent 1 transcription repressor): Gfi1<Gen>/Gfi1<+> PMID:22393124

Phenotype: decreased NK cell degranulation
reduction in the exocytosis of secretory granules containing preformed mediators, such as perforin and granzyme, from NK cells
Identifier: MP:0008791
Synonyms: reduced NK cell degranulation
Parent terms: is a abnormal NK cell degranulation
